# Ulnar deviation of the 3rd finger

Organism: Homo sapiens
Source: Human Phenotype Ontology gene annotations

Displacement of the 3rd finger towards the ulnar side (i.e., towards the ring finger).

Genes with this phenotype in their diseases (3):
- GDF5 (growth differentiation factor 5): brachydactyly type C (OMIM:113100, frequent)
- PTRH2 (peptidyl-tRNA hydrolase 2): neurologic, endocrine, and pancreatic disease, multisystem, infantile-onset 1 (OMIM:616263, 1/2); Infantile multisystem neurologic-endocrine-pancreatic disease (ORPHA:456312, occasional)
- HOXD13 (homeobox D13): syndactyly type 5 (OMIM:186300, 12/13)

Identifier: HP:0009463
Synonyms: Ulnar deviation of middle fingers
Parent terms: is a Deviation of the 3rd finger; is a Ulnar deviation of finger
